# anterior neural tube

Organism: Danio rerio
Source: FishEnrichr library Anatomy GeneRIF
Set type: genes linked to the term through PubMed papers that mention both

Genes (32):
brd2a, crb1, crb2a, crb2b, draxina, foxg1a, gbx1, her4.2, hmx4, hoxb1b, ift172, ift57, ift88, lgr4, lgr6, lhx2b, lhx9, mab21l1, mab21l2, pals1a, pax2a, pax6a, plxnb2a.1, plxnb2b, shha,
tcf7l1a, tshz1, wnt8a, zic1, zic2a, zic2b, zic4
